presumptive 3rd axillary sclerite
Drosophila melanogaster, Alliance of Genome Resources curated wild-type expression

Region of the wing disc that will develop into the 3rd axillary sclerite.

Identifier: FBbt:00084740
Parent terms: is a anlage; is a cuboidal/columnar epithelium; part of wing hinge primordium

Genes expressed here (1):
- Ten-m (Tenascin major): (wandering third instar larval stage, immunohistochemistry) PMID:9142491
